microRNA set: CASC7
Species: Homo sapiens
Database: miEAA, NPInter precursor

microRNAs (21):
- hsa-mir-107
- hsa-mir-122
- hsa-mir-137
- hsa-mir-150
- hsa-mir-181c
- hsa-mir-181d
- hsa-mir-191
- hsa-mir-194-2
- hsa-mir-196a-2
- hsa-mir-206
- hsa-mir-222
- hsa-mir-29c
- hsa-mir-30c-1
- hsa-mir-32
- hsa-mir-320a
- hsa-mir-411
- hsa-mir-421
- hsa-mir-448
- hsa-mir-6807
- hsa-mir-6838
- hsa-mir-98
